# DNA damage response, signal transduction resulting in transcription

Organism: Danio rerio
Source: Gene Ontology annotations
Aspect: biological process
Evidence codes: ISS sequence or structural similarity

A cascade of processes initiated in response to the detection of DNA damage, and resulting in the induction of transcription.

Genes annotated directly (1):
- mad2l2 (mitotic arrest deficient 2 like 2): involved in, ISS

Identifier: GO:0042772
Parent terms: is a signal transduction in response to DNA damage
